Disease: isolated anhidrosis with normal sweat glands
Species: Xenopus tropicalis
Database: Alliance of Genome Resources disease annotations
Description: An anhidrosis that has material basis in homozygous mutation in the ITPR2 gene on chromosome 12p11.
Identifier: DOID:0060603
Synonyms: ANHD; Dann-Epstein-Sohar syndrome; ITPR2-RELATED CONDITION
Parent terms: is a anhidrosis
Evidence codes: IEA electronic annotation

Associated genes (1):
- itpr2 (inositol 1,4,5-trisphosphate receptor, type 2): implicated via orthology, IEA based on ITPR2 (Hsa), Itpr2 (Mmu)
